Organism: Mus musculus
Source: Gene Ontology annotations
Aspect: molecular function
Evidence codes: ISO sequence orthology

Genes annotated directly (1):
- Slc37a4: enables, ISO

Further genes annotated to more specific terms (2):
- Slc37a1 (solute carrier family 37 (glycerol-3-phosphate transporter), member 1)
- Slc37a2 (solute carrier family 37 (glycerol-3-phosphate transporter), member 2)

GO term: glucose-6-phosphate transmembrane transporter activity
Enables the transfer of glucose-6-phosphate from one side of a membrane to the other. Glucose-6-phosphate is a monophosphorylated derivative of glucose with the phosphate group attached to C-6.
Identifier: GO:0015152
Parent terms: is a hexose phosphate transmembrane transporter activity
Child terms with annotated genes: glucose 6-phosphate:phosphate antiporter activity (3)
